Organism: Homo sapiens
Source: TISSUES (Jensen lab), knowledge channel; confidence from 1 to 5
Aspect: BrendaTissueOBO

Genes annotated directly (1):
- MYH13 (myosin heavy chain 13): confidence 4, UniProtKB-RC

Term: head muscle
Identifier: BTO:0000021
Parent terms: is a skeletal muscle; part of head
Child terms with annotated genes: extraocular muscle (1)
